Cell type: Skeletal muscle
Species: Homo sapiens
Database: xCell

Signature 1 from ENCODE (8):
- MYL11 (myosin light chain 11)
- RAPSN (receptor associated protein of the synapse)
- CHRNG (cholinergic receptor nicotinic gamma subunit)
- CDH15 (cadherin 15)
- CAV3 (caveolin 3)
- MYBPH (myosin binding protein H)
- MYF5 (myogenic factor 5)
- EBF2 (EBF transcription factor 2)

Signature 2 from ENCODE (10):
CAV3, CDH15, CHRNG, EBF2, LSM2, MYBPH, MYF5, MYL11, MYOD1, RAPSN

Signature 3 from ENCODE (8):
MYOG, MYL11, CDK1, RAPSN, CENPE, EBF2, CHRNG, MYBPH

Signature 1 from FANTOM (94):
ABCC9, ACHE, ACTA1, ACTN2, AMPD1, APOBEC2, ART1, ART3, ASB4, ATP1A2, ATP2A1, BAG3, CA3, CACNA1S, CACNB1, CACNG1, CASQ1, CASZ1, CDH15, CHRND, CHRNG, CKM, CLIP1, CNTFR, COX6A2,
CSRP3, CTNNA3, DDN, DES, ECPAS, FBP2, FBXO40, HADHB, HRC, HSPB7, IQSEC2, KCNN3, LBX1, LDB3, LONRF3, MAPK12, MAST2, MIOS, MUSK, MYBPC1, MYBPC2, MYBPH, MYF6, MYH1, MYH2,
MYH6, MYH7, MYL1, MYL11, MYL2, MYL3, MYOD1, MYOG, MYOM1, MYOT, MYOZ1, MYOZ2, NRAP, OBSCN, OSBPL11, PCNT, PGAM2, PGM1, PHKG1, POPDC2, PPP1R3A, PYGM, RAD23A, RAPGEF1, RAPSN,
RPL3L, RYR3, SEMA6C, SGCA, SGCG, SIRT2, SLC2A4, SLN, SPTB, SYNPO2L, TCAP, TNNC2, TNNI1, TNNT3, TRDN, TTN, UBAC1, UBE2D4, UCP3

Signature 2 from FANTOM (69):
- POPDC2 (popeye domain cAMP effector 2)
- MYF6 (myogenic factor 6)
- PPP1R3A (protein phosphatase 1 regulatory subunit 3A)
- AMPD1 (adenosine monophosphate deaminase 1)
- FBXO40 (F-box protein 40)
- MYL1 (myosin light chain 1)
- TNNC2 (troponin C2, fast skeletal type)
- MYOT (myotilin)
- MYOZ1 (myozenin 1)
- RPL3L (ribosomal protein L3 like)
- OBSCN (obscurin, cytoskeletal calmodulin and titin-interacting RhoGEF)
- SYNPO2L (synaptopodin 2 like)
- ART3 (ADP-ribosyltransferase 3 (inactive))
- SEMA6C (semaphorin 6C)
- ACTN2 (actinin alpha 2)
- CHRNG (cholinergic receptor nicotinic gamma subunit)
- ATP1A2 (ATPase Na+/K+ transporting subunit alpha 2)
- PGAM2 (phosphoglycerate mutase 2)
- HRC (histidine rich calcium binding protein)
- DDN (dendrin)
- MYH7 (myosin heavy chain 7)
- RAPSN (receptor associated protein of the synapse)
- COX6A2 (cytochrome c oxidase subunit 6A2)
- CHRND (cholinergic receptor nicotinic delta subunit)
- MYBPC2 (myosin binding protein C2)
- SPTB (spectrin beta, erythrocytic)
- MYL3 (myosin light chain 3)
- MYOZ2 (myozenin 2)
- PHKG1 (phosphorylase kinase catalytic subunit gamma 1)
- ACTA1 (actin alpha 1, skeletal muscle)
- DES (desmin)
- SGCG (sarcoglycan gamma)
- TTN (titin)
- CTNNA3 (catenin alpha 3)
- FBP2 (fructose-bisphosphatase 2)
- MYOG (myogenin)
- KCNN3 (potassium calcium-activated channel subfamily N member 3)
- MYH6 (myosin heavy chain 6)
- CACNG1 (calcium voltage-gated channel auxiliary subunit gamma 1)
- APOBEC2 (apolipoprotein B mRNA editing enzyme catalytic subunit 2)
- MYBPC1 (myosin binding protein C1)
- SLC2A4 (solute carrier family 2 member 4)
- ART1 (ADP-ribosyltransferase 1)
- CACNA1S (calcium voltage-gated channel subunit alpha1 S)
- MYL2 (myosin light chain 2)
- OSBPL11 (oxysterol binding protein like 11)
- ATP2A1 (ATPase sarcoplasmic/endoplasmic reticulum Ca2+ transporting 1)
- MYL11 (myosin light chain 11)
- TCAP (titin-cap)
- PYGM (glycogen phosphorylase, muscle associated)
- MYH2 (myosin heavy chain 2)
- CSRP3 (cysteine and glycine rich protein 3)
- CDH15 (cadherin 15)
- CASQ1 (calsequestrin 1)
- LDB3 (LIM domain binding 3)
- TNNT3 (troponin T3, fast skeletal type)
- CKM (creatine kinase, M-type)
- MYH1 (myosin heavy chain 1)
- UCP3 (uncoupling protein 3)
- NRAP (nebulin related anchoring protein)
- CACNB1 (calcium voltage-gated channel auxiliary subunit beta 1)
- TNNI1 (troponin I1, slow skeletal type)
- MYOM1 (myomesin 1)
- SLN (sarcolipin)
- TRDN (triadin)
- MYBPH (myosin binding protein H)
- SGCA (sarcoglycan alpha)
- CA3 (carbonic anhydrase 3)
- IQSEC2 (IQ motif and Sec7 domain ArfGEF 2)

Signature 3 from FANTOM (77):
PCNT, RPL3L, PGAM2, CLIP1, OSBPL11, ACTA1, MYBPC1, DES, MYL2, RAPSN, TNNI1, LBX1, OBSCN, MYL3, MYF6, PYGM, ATP2A1, HSPB7, HADHB, MYOZ2, ATP1A2, CASQ1, TTN, CACNB1, SPTB,
PPP1R3A, MYOM1, TNNC2, HRC, ART1, MYH7, SLC2A4, SGCG, MYH6, CDH15, MYOG, MYOT, FBP2, CA3, IQSEC2, MUSK, SGCA, CKM, CACNG1, TRDN, UCP3, CHRND, MYL1, NRAP, ART3,
AMPD1, LDB3, CACNA1S, ASB4, MYBPH, TCAP, CTNNA3, SLN, FBXO40, MYH2, CSRP3, POPDC2, APOBEC2, ACTN2, MYBPC2, CASZ1, COX6A2, TNNT3, MYL11, SYNPO2L, MYOZ1, KCNN3, SEMA6C, MYH1, CHRNG,
DDN, PHKG1
